Organism: Homo sapiens
Source: Enrichr library PFOCR Pathways 2023
Set type: genes read from a pathway figure of a published paper
Resource: https://pfocr.wikipathways.org/

Genes (12):
- CD4 (CD4 molecule)
- TEP1 (telomerase associated protein 1)
- TRAF2 (TNF receptor associated factor 2)
- TAB2 (TGF-beta activated kinase 1 (MAP3K7) binding protein 2)
- IRAK4 (interleukin 1 receptor associated kinase 4)
- TRAF6 (TNF receptor associated factor 6)
- MAFK (MAF bZIP transcription factor K)
- CAD (carbamoyl-phosphate synthetase 2, aspartate transcarbamylase, and dihydroorotase)
- HTRA2 (HtrA serine peptidase 2)
- TRAF3 (TNF receptor associated factor 3)
- FADD (Fas associated via death domain)
- ATM (ATM serine/threonine kinase)

Gene set: PMC6989995 SF2
Study: PMC6989995
